Gene list: Toll-like Receptors Act through MYD88-TIRAP Signaling
Species: Homo sapiens
Database: Enrichr library Elsevier Pathway Collection
Set type: genes taking part in a curated pathway
Resource: http://www.transgene.ru/disease-pathways/

Genes (41):
- AKT1 (AKT serine/threonine kinase 1)
- CASP8 (caspase 8)
- CHUK (component of inhibitor of nuclear factor kappa B kinase complex)
- CXCL8 (C-X-C motif chemokine ligand 8)
- FADD (Fas associated via death domain)
- HSPA1A (heat shock protein family A (Hsp70) member 1A)
- IFNA1 (interferon alpha 1)
- IFNA4 (interferon alpha 4)
- IFNB1 (interferon beta 1)
- IKBKB (inhibitor of nuclear factor kappa B kinase subunit beta)
- IKBKG (inhibitor of nuclear factor kappa B kinase regulatory subunit gamma)
- IL12A (interleukin 12A)
- IL12B (interleukin 12B)
- IL1B (interleukin 1 beta)
- IL6 (interleukin 6)
- IRAK1 (interleukin 1 receptor associated kinase 1)
- IRAK4 (interleukin 1 receptor associated kinase 4)
- IRF5 (interferon regulatory factor 5)
- LPA (lipoprotein(a))
- MAP2K3 (mitogen-activated protein kinase kinase 3)
- MAP2K4 (mitogen-activated protein kinase kinase 4)
- MAP2K6 (mitogen-activated protein kinase kinase 6)
- MAP2K7 (mitogen-activated protein kinase kinase 7)
- MAP3K7 (mitogen-activated protein kinase kinase kinase 7)
- MAPK1 (mitogen-activated protein kinase 1)
- MAPK8 (mitogen-activated protein kinase 8)
- MYD88 (MYD88 innate immune signal transduction adaptor)
- NFKBIA (NFKB inhibitor alpha)
- PDPK1 (3-phosphoinositide dependent protein kinase 1)
- RAC1 (Rac family small GTPase 1)
- TAB1 (TGF-beta activated kinase 1 (MAP3K7) binding protein 1)
- TAB2 (TGF-beta activated kinase 1 (MAP3K7) binding protein 2)
- TAB3 (TGF-beta activated kinase 1 (MAP3K7) binding protein 3)
- TIRAP (TIR domain containing adaptor protein)
- TLR1 (toll like receptor 1)
- TLR2 (toll like receptor 2)
- TLR6 (toll like receptor 6)
- TNF (tumor necrosis factor)
- TNFSF10 (TNF superfamily member 10)
- TOLLIP (toll interacting protein)
- TRAF6 (TNF receptor associated factor 6)
